Set: Leptospirosis
Species: Homo sapiens
Database: Enrichr library Rare Diseases GeneRIF Gene Lists
Set type: genes associated with a disease
Resource: https://www.ncbi.nlm.nih.gov/gene/about-generif

Genes (59):
IFNG, IL1A, F2, IL1B, KIR2DL2, TNFRSF1A, KIR2DL1, HLA-B, KIR2DL4, C4B, HTR2C, IL4, IL2, TGFB1, ELN, KIR2DL3, FN1, KIR3DL3, SELE, IL1R1, KIR2DS2, AQP3, TLR4, CDH5, CXCL8,
ICAM1, KIR2DS4, SCNN1A, KIR2DS5, KIR2DP1, TLR1, KIR3DL1, IL6, ATP1A1, KIR2DS3, HLA-A, KIR2DS1, KIR2DL5B, KIR3DP1, TP53, HLA-DQB1, AQP1, PLG, HLA-DRB1, KIR3DS1, IL10, AQP5, TNF, C4BPA, HLA-C,
TLR2, IL4R, IL12B, KIR3DL2, IL1RN, KIR2DL5A, NOD2, NOD1, LCN2
